# rhombomere 2 development

Organism: Rattus norvegicus
Source: Gene Ontology annotations
Aspect: biological process
Evidence codes: ISO sequence orthology

The process whose specific outcome is the progression of rhombomere 2 over time, from its formation to the mature structure. Rhombomeres are transverse segments of the developing rhombencephalon. Rhombomeres are lineage restricted, express different genes from one another, and adopt different developmental fates. Rhombomeres are numbered in anterior to posterior order.

Genes annotated directly (2):
- Gbx2 (gastrulation brain homeobox 2): acts upstream of or within, ISO
- Hoxa2 (homeobox A2): acts upstream of or within, ISO

Identifier: GO:0021568
Parent terms: is a rhombomere development
